Methanosarcina thermophila: curated Gene Ontology annotations
Source: UniProt-GOA
Evidence codes: EXP inferred from experiment; IDA direct assay; ISS sequence or structural similarity

proteasome core complex, alpha-subunit complex (cellular component, GO:0019773)
- psmA (Proteasome subunit alpha): part of, ISS

proteasome core complex, beta-subunit complex (cellular component, GO:0019774)
- psmB (Proteasome subunit beta): part of, ISS

anaerobic carbon-monoxide dehydrogenase activity (molecular function, GO:0043885)
- cdhC1 (Acetyl-CoA decarbonylase/synthase complex subunit beta 1): enables, IDA PMID:8955306
- cdhA2 (Acetyl-CoA decarbonylase/synthase complex subunit alpha 2): enables, IDA PMID:12464601
- cdhE1 (Acetyl-CoA decarbonylase/synthase complex subunit gamma 1): enables, IDA PMID:8550451
- cdhC2 (Acetyl-CoA decarbonylase/synthase complex subunit beta 2): enables, IDA PMID:12657792
- cdhD2 (Acetyl-CoA decarbonylase/synthase complex subunit delta 2): enables, IDA PMID:12464601
- cdhD1 (Acetyl-CoA decarbonylase/synthase complex subunit delta 1): enables, IDA PMID:8550451
- cdhA1 (Acetyl-CoA decarbonylase/synthase complex subunit alpha 1): enables, IDA PMID:7693685
- cdhE2 (Acetyl-CoA decarbonylase/synthase complex subunit gamma 2): enables, IDA PMID:12464601
- cdhB2 (Acetyl-CoA decarbonylase/synthase complex subunit epsilon 2): enables, IDA PMID:12657792
- cdhB1 (Acetyl-CoA decarbonylase/synthase complex subunit epsilon 1): enables, IDA PMID:8955306

coenzyme-B sulfoethylthiotransferase activity (molecular function, GO:0050524)
- P22950 (Methyl-coenzyme M reductase subunit gamma): enables, EXP PMID:2013570
- P22948 (Methyl-coenzyme M reductase subunit alpha): enables, EXP PMID:2013570
- P22949 (Methyl-coenzyme M reductase subunit beta): enables, EXP PMID:2013570
